Restrictive cardiomyopathy
Homo sapiens, DisGeNET, all sources

UMLS: C0007196
Class: Disease or Syndrome

Score 0.3 or more (1):
- TNNI3 (troponin I3, cardiac type)

Score 0.1 to 0.3 (20):
MYPN, CCN2, PRKCD, FLNC, MYH7, TNNT2, JAG1, ANK1, ABCC6, EPB42, MYL3, PDGFRA, ENPP1, SLC4A1, SPTA1, SPTB, PIGT, XYLT1, XYLT2, TMEM87B

Score below 0.1, mostly text-mined (20):
- DES (desmin)
- TTR (transthyretin)
- MYBPC3 (myosin binding protein C3)
- TNNC1 (troponin C1, slow skeletal and cardiac type)
- BAG3 (BAG cochaperone 3)
- CRK (CRK proto-oncogene, adaptor protein)
- CRYAB (crystallin alpha B)
- MAPK14 (mitogen-activated protein kinase 14)
- ACE (angiotensin I converting enzyme)
- LMNA (lamin A/C)
- MYL2 (myosin light chain 2)
- PDE4D (phosphodiesterase 4D)
- MAPK1 (mitogen-activated protein kinase 1)
- MAPK8 (mitogen-activated protein kinase 8)
- TTN (titin)
- AIMP2 (aminoacyl tRNA synthetase complex interacting multifunctional protein 2)
- GRAP2 (GRB2 related adaptor protein 2)
- AHSA1 (activator of HSP90 ATPase activity 1)
- RNF19A (ring finger protein 19A, RBR E3 ubiquitin protein ligase)
- POLDIP2 (DNA polymerase delta interacting protein 2)
